GO term: Dbf4-dependent protein kinase complex
Species: Caenorhabditis elegans
Database: Gene Ontology annotations
Description: A heterodimeric protein complex required for the activation of DNA replication origins; comprises a catalytic subunit and a regulatory subunit (in Saccharomyces, Cdc7p and Dbf4p, respectively); complexes identified in other species generally contain proteins related to the Saccharomyces proteins.
Identifier: GO:0031431
Synonyms: DDK
Parent terms: is a nuclear protein-containing complex; is a serine/threonine protein kinase complex
Aspect: cellular component
Evidence codes: IEA electronic annotation

Genes annotated directly (1):
- cdc-7 (non-specific serine/threonine protein kinase): part of, IEA
